# Reticular pseudodrusen

Organism: Homo sapiens
Source: DisGeNET, all sources
Class: Disease or Syndrome

Score below 0.1, mostly text-mined (10):
ARMS2 CFH PLXNA2 CFB C3 FANCF LRPAP1 HTRA1 RPE USP9X

UMLS: C2609282
